Organism: Xenopus tropicalis
Source: Xenbase phenotype annotations

Genes whose perturbation gives this phenotype (3):
- eed (embryonic ectoderm development): morpholino injection PMID:17112317
- fgfr3 (fibroblast growth factor receptor 3 (achondroplasia, thanatophoric dwarfism)): morpholino injection PMID:17112317
- rxrb (retinoid X receptor beta): morpholino injection PMID:17112317

Phenotype: abnormally anterioralized embryo
Abnormal(ly) anteriorized of embryo (Temporary definition).
Identifier: XPO:0115383
